microRNA set: STAT5B
Species: Homo sapiens
Database: miEAA, TransmiR Transcription factors precursor

microRNAs (111):
- hsa-mir-4479
- hsa-mir-92b
- hsa-mir-3142
- hsa-mir-19b-1
- hsa-mir-4498
- hsa-mir-3136
- hsa-mir-92a-1
- hsa-mir-619
- hsa-mir-4648
- hsa-mir-1181
- hsa-mir-4425
- hsa-mir-208b
- hsa-mir-934
- hsa-mir-6805
- hsa-mir-4772
- hsa-mir-10399
- hsa-mir-3162
- hsa-mir-1180
- hsa-mir-4444-2
- hsa-mir-615
- hsa-mir-19a
- hsa-mir-6779
- hsa-mir-6774
- hsa-mir-10396a
- hsa-mir-4726
- hsa-mir-1296
- hsa-mir-24-2
- hsa-mir-3652
- hsa-mir-5190
- hsa-mir-5004
- hsa-mir-28
- hsa-mir-4742
- hsa-mir-1203
- hsa-mir-613
- hsa-mir-6859-3
- hsa-mir-4781
- hsa-mir-1913
- hsa-mir-3662
- hsa-mir-3175
- hsa-mir-23a
- hsa-mir-7846
- hsa-mir-3648-2
- hsa-mir-6729
- hsa-mir-12114
- hsa-mir-4776-2
- hsa-mir-1302-9
- hsa-mir-1302-10
- hsa-mir-146a
- hsa-mir-4677
- hsa-mir-6891
- hsa-mir-3692
- hsa-mir-21
- hsa-mir-624
- hsa-mir-4655
- hsa-mir-4493
- hsa-mir-3150a
- hsa-mir-16-2
- hsa-mir-1284
- hsa-mir-3198-1
- hsa-mir-15b
- hsa-mir-7114
- hsa-mir-1302-3
- hsa-mir-1537
- hsa-mir-4515
- hsa-mir-6731
- hsa-mir-612
- hsa-mir-29b-1
- hsa-mir-29a
- hsa-mir-663a
- hsa-mir-7848
- hsa-mir-4308
- hsa-mir-18a
- hsa-mir-6124
- hsa-mir-10527
- hsa-mir-6859-1
- hsa-mir-3064
- hsa-mir-1302-2
- hsa-mir-4765
- hsa-mir-5047
- hsa-mir-5188
- hsa-mir-761
- hsa-mir-635
- hsa-mir-593
- hsa-mir-27a
- hsa-mir-8085
- hsa-mir-6797
- hsa-mir-6501
- hsa-mir-4435-2
- hsa-mir-1206
- hsa-mir-4715
- hsa-mir-17
- hsa-mir-5690
- hsa-mir-3680-2
- hsa-mir-3680-1
- hsa-mir-626
- hsa-mir-7706
- hsa-mir-1302-11
- hsa-mir-5000
- hsa-mir-155
- hsa-mir-4632
- hsa-mir-4485
- hsa-mir-6125
- hsa-mir-4511
- hsa-mir-4708
- hsa-mir-762
- hsa-mir-7705
- hsa-mir-1244-2
- hsa-mir-146b
- hsa-mir-4658
- hsa-mir-4734
- hsa-mir-20a
